exocytic insertion of neurotransmitter receptor to postsynaptic membrane
Homo sapiens, Gene Ontology annotations

The exocytic fusion of neurotransmitter receptor containing vesicles with the postsynaptic membrane resulting in the integration of NT receptors, enabling them to participate in neurotransmitter reception. This process includes tethering and docking steps that prepare vesicles for fusion.

Identifier: GO:0098967
Parent terms: is a exocytosis; is a regulation of postsynaptic membrane neurotransmitter receptor levels; part of neurotransmitter receptor transport to postsynaptic membrane
Aspect: biological process
Evidence codes: IBA biological aspect of ancestor; IEA electronic annotation

Genes annotated directly (3):
- SACM1L (SAC1 like phosphatidylinositide phosphatase): involved in, IEA
- STX3 (syntaxin 3): involved in, IBA; IEA
- EXOC4 (exocyst complex component 4): involved in, IEA
